TGF-beta signaling pathway
Rattus norvegicus, PANTHER Pathway, Enrichment Map gene sets

Identifier: P00052
Note: members projected from human orthologs

Genes (76):
- Cited1 (Cbp/p300 interacting transactivator with ED-rich tail 1)
- Cited2 (Cbp/p300 interacting transactivator with ED-rich tail 2)
- Gdf15 (growth differentiation factor 15)
- Acvr1b (activin A receptor type 1B)
- Hras (HRas proto-oncogene, GTPase)
- Bmp1 (bone morphogenetic protein 1)
- Bmpr2 (bone morphogenetic protein receptor type 2)
- Fosl1 (FOS like 1, AP-1 transcription factor subunit)
- Jund (JunD proto-oncogene, AP-1 transcription factor subunit)
- Gdf3 (growth differentiation factor 3)
- Acvr1c (activin A receptor type 1C)
- Mapk10 (mitogen activated protein kinase 10)
- Smad2 (SMAD family member 2)
- Smad1 (SMAD family member 1)
- Mapk1 (mitogen activated protein kinase 1)
- Bmp15 (bone morphogenetic protein 15)
- Tgfbr1 (transforming growth factor, beta receptor 1)
- Acvr1 (activin A receptor type 1)
- Amhr2 (anti-Mullerian hormone receptor type 2)
- Lefty1 (left right determination factor 1)
- Nodal (nodal growth differentiation factor)
- Foxh1 (forkhead box H1)
- Tll2 (tolloid-like 2)
- Dcp1b (decapping mRNA 1B)
- Gdf10 (growth differentiation factor 10)
- Skil (SKI-like proto-oncogene)
- Junb (JunB proto-oncogene, AP-1 transcription factor subunit)
- Mstn (myostatin)
- Mapk14 (mitogen activated protein kinase 14)
- Tgfb2 (transforming growth factor, beta 2)
- Bmpr1a (bone morphogenetic protein receptor type 1A)
- Nras (NRAS proto-oncogene, GTPase)
- Gdf9 (growth differentiation factor 9)
- Gdnf (glial cell derived neurotrophic factor)
- Bmp8a (bone morphogenetic protein 8a)
- Smad9 (SMAD family member 9)
- Mapk9 (mitogen-activated protein kinase 9)
- Tgfbr2 (transforming growth factor, beta receptor 2)
- Tgfb3 (transforming growth factor, beta 3)
- Bmp4 (bone morphogenetic protein 4)
- Acvrl1 (activin A receptor like type 1)
- Bmp7 (bone morphogenetic protein 7)
- Gdf11 (growth differentiation factor 11)
- Bmp5 (bone morphogenetic protein 5)
- Mapk8 (mitogen-activated protein kinase 8)
- Mapk13 (mitogen activated protein kinase 13)
- Smurf2 (SMAD specific E3 ubiquitin protein ligase 2)
- Bmp10 (bone morphogenetic protein 10)
- Acvr2b (activin A receptor type 2B)
- Snip1 (Smad nuclear interacting protein 1)
- Mapk12 (mitogen-activated protein kinase 12)
- Smad6 (SMAD family member 6)
- Bmp2 (bone morphogenetic protein 2)
- Mapk11 (mitogen-activated protein kinase 11)
- Inhbb (inhibin subunit beta B)
- Bmp6 (bone morphogenetic protein 6)
- Map3k7 (mitogen activated protein kinase kinase kinase 7)
- Smurf1 (SMAD specific E3 ubiquitin protein ligase 1)
- Smad7 (SMAD family member 7)
- Mapk3 (mitogen activated protein kinase 3)
- Smad3 (SMAD family member 3)
- Smad5 (SMAD family member 5)
- Gdf7 (growth differentiation factor 7)
- Gdf6 (growth differentiation factor 6)
- Rras (RAS related)
- Crebbp (CREB binding lysine acetyltransferase)
- Bmp3 (bone morphogenetic protein 3)
- Inhba (inhibin subunit beta A)
- Inhbe (inhibin subunit beta E)
- Atf2 (activating transcription factor 2)
- Smad4 (SMAD family member 4)
- Acvr2a (activin A receptor type 2A)
- Inhbc (inhibin subunit beta C)
- Jun (Jun proto-oncogene, AP-1 transcription factor subunit)
- Gdf2 (growth differentiation factor 2)
- Lefty2 (Left-right determination factor 2)
